Organism: Homo sapiens
Source: GeneSigDB
Tissue: Placenta
Study organism: Human
Platform: Incyte Genomics
Source paper: PMID 15954879, Table61

Genes (4):
ELANE, CASP10, CGB5, CRH

Signature: Placenta_Heikkila05_10genes
Table 6. Selected unclassified up-regulated genes hCG-betachorionic gonadotrophin beta-chain; TNF  tumour necrosis factor.  *Genes previously connected to preeclampsia.
